Organism: Caenorhabditis elegans
Source: WormBase development annotations

Genes expressed at this stage: WBPaper00040986 (46):
nhr-2 B0310.2 end-3 die-1 tbx-8 hlh-1 lin-13 mml-1 pha-4 mep-1 aptf-4 sdz-28 sdz-38 ref-1 sdc-2 sea-1 his-72 nhr-25 pal-1 ceh-36 hmg-1.2 tbx-37 eor-1 tbx-35 cnd-1
nhr-57 ZK185.1 tps-2 pes-1 tbx-11 hmg-11 hnd-1 lsy-27 glp-1 attf-2 tbx-38 dve-1 F38C2.7 ceh-32 skr-8 med-2 hlh-26 F16B12.6 egl-27 hsp-3 sma-9

Life stage: 129 min post first-cleavage Ce
The time period encompassing the 129th minute post first cleavage at 20 Centigrade with respect to Sulston's lineage tree.
Identifier: WBls:0000240
Parent terms: is a occurrent; is a C. elegans life stage occurring during gastrulation; part of gastrulating embryo Ce
